microRNA set: membrane repolarization during cardiac muscle cell action potential (GO:0086013)
Species: Homo sapiens
Database: miEAA, GO Annotations indirect mature

microRNAs (273):
hsa-let-7b-5p, hsa-let-7e-5p, hsa-miR-1-3p, hsa-miR-100-5p, hsa-miR-106a-5p, hsa-miR-106b-5p, hsa-miR-10b-3p, hsa-miR-1205, hsa-miR-122b-5p, hsa-miR-1233-5p, hsa-miR-1250-5p, hsa-miR-1253, hsa-miR-1266-3p, hsa-miR-1275, hsa-miR-1286, hsa-miR-1288-3p, hsa-miR-1304-5p, hsa-miR-1306-5p, hsa-miR-133a-3p, hsa-miR-133b, hsa-miR-139-5p, hsa-miR-142-3p, hsa-miR-1468-3p, hsa-miR-149-5p, hsa-miR-152-5p,
hsa-miR-155-3p, hsa-miR-16-5p, hsa-miR-17-5p, hsa-miR-182-3p, hsa-miR-1825, hsa-miR-186-3p, hsa-miR-186-5p, hsa-miR-18a-5p, hsa-miR-1911-3p, hsa-miR-1914-3p, hsa-miR-192-5p, hsa-miR-193b-3p, hsa-miR-194-3p, hsa-miR-196a-5p, hsa-miR-196b-5p, hsa-miR-197-3p, hsa-miR-19a-3p, hsa-miR-19b-3p, hsa-miR-200c-5p, hsa-miR-203a-3p, hsa-miR-203a-5p, hsa-miR-203b-3p, hsa-miR-2053, hsa-miR-206, hsa-miR-20a-5p,
hsa-miR-20b-5p, hsa-miR-212-3p, hsa-miR-218-5p, hsa-miR-221-3p, hsa-miR-2392, hsa-miR-23b-3p, hsa-miR-26a-5p, hsa-miR-26b-3p, hsa-miR-26b-5p, hsa-miR-28-5p, hsa-miR-302a-3p, hsa-miR-302a-5p, hsa-miR-302b-3p, hsa-miR-302c-3p, hsa-miR-302d-3p, hsa-miR-302e, hsa-miR-30a-3p, hsa-miR-30a-5p, hsa-miR-30c-1-3p, hsa-miR-30c-2-3p, hsa-miR-30d-5p, hsa-miR-30e-3p, hsa-miR-31-5p, hsa-miR-3124-3p, hsa-miR-3133,
hsa-miR-3139, hsa-miR-3160-5p, hsa-miR-3173-3p, hsa-miR-3184-5p, hsa-miR-3194-5p, hsa-miR-32-3p, hsa-miR-320a-3p, hsa-miR-323a-5p, hsa-miR-328-3p, hsa-miR-329-5p, hsa-miR-331-5p, hsa-miR-335-3p, hsa-miR-335-5p, hsa-miR-33a-3p, hsa-miR-340-5p, hsa-miR-34a-5p, hsa-miR-3605-5p, hsa-miR-361-3p, hsa-miR-3646, hsa-miR-3662, hsa-miR-3685, hsa-miR-372-3p, hsa-miR-373-3p, hsa-miR-376a-3p, hsa-miR-376b-3p,
hsa-miR-384, hsa-miR-3927-3p, hsa-miR-3977, hsa-miR-409-3p, hsa-miR-423-5p, hsa-miR-4251, hsa-miR-4264, hsa-miR-4271, hsa-miR-4276, hsa-miR-4281, hsa-miR-4418, hsa-miR-4426, hsa-miR-4433b-3p, hsa-miR-4434, hsa-miR-4445-5p, hsa-miR-4446-3p, hsa-miR-4464, hsa-miR-4468, hsa-miR-4480, hsa-miR-4492, hsa-miR-4495, hsa-miR-4498, hsa-miR-449c-5p, hsa-miR-4505, hsa-miR-4516,
hsa-miR-4525, hsa-miR-4534, hsa-miR-4540, hsa-miR-4638-5p, hsa-miR-4647, hsa-miR-4662b, hsa-miR-4665-5p, hsa-miR-4676-5p, hsa-miR-4691-3p, hsa-miR-4711-3p, hsa-miR-4722-5p, hsa-miR-4723-5p, hsa-miR-4725-3p, hsa-miR-4731-5p, hsa-miR-4746-3p, hsa-miR-4748, hsa-miR-4768-3p, hsa-miR-4775, hsa-miR-4779, hsa-miR-4786-3p, hsa-miR-4786-5p, hsa-miR-4797-3p, hsa-miR-4802-5p, hsa-miR-484, hsa-miR-5001-5p,
hsa-miR-5002-5p, hsa-miR-5010-5p, hsa-miR-5087, hsa-miR-5089-5p, hsa-miR-509-3-5p, hsa-miR-509-5p, hsa-miR-512-3p, hsa-miR-5190, hsa-miR-5192, hsa-miR-5194, hsa-miR-519d-3p, hsa-miR-520a-3p, hsa-miR-520b-3p, hsa-miR-520c-3p, hsa-miR-520d-3p, hsa-miR-520e-3p, hsa-miR-520g-3p, hsa-miR-520h, hsa-miR-526b-3p, hsa-miR-548a-5p, hsa-miR-548ab, hsa-miR-548ad-5p, hsa-miR-548ae-5p, hsa-miR-548aj-5p, hsa-miR-548ak,
hsa-miR-548am-5p, hsa-miR-548ap-5p, hsa-miR-548aq-5p, hsa-miR-548ar-5p, hsa-miR-548as-5p, hsa-miR-548au-5p, hsa-miR-548av-5p, hsa-miR-548aw, hsa-miR-548ay-5p, hsa-miR-548az-5p, hsa-miR-548b-3p, hsa-miR-548b-5p, hsa-miR-548bb-5p, hsa-miR-548c-5p, hsa-miR-548d-5p, hsa-miR-548f-5p, hsa-miR-548g-5p, hsa-miR-548h-5p, hsa-miR-548i, hsa-miR-548j-5p, hsa-miR-548k, hsa-miR-548l, hsa-miR-548n, hsa-miR-548o-5p, hsa-miR-548t-5p,
hsa-miR-548v, hsa-miR-548w, hsa-miR-548x-5p, hsa-miR-548y, hsa-miR-550a-3p, hsa-miR-5581-3p, hsa-miR-5589-5p, hsa-miR-559, hsa-miR-5681b, hsa-miR-569, hsa-miR-5693, hsa-miR-5698, hsa-miR-5703, hsa-miR-575, hsa-miR-5787, hsa-miR-586, hsa-miR-597-3p, hsa-miR-6085, hsa-miR-609, hsa-miR-6124, hsa-miR-613, hsa-miR-619-5p, hsa-miR-625-5p, hsa-miR-637, hsa-miR-6504-3p,
hsa-miR-6505-5p, hsa-miR-6506-5p, hsa-miR-6509-5p, hsa-miR-651-3p, hsa-miR-653-5p, hsa-miR-6731-5p, hsa-miR-6734-5p, hsa-miR-6738-5p, hsa-miR-6753-5p, hsa-miR-6758-5p, hsa-miR-6770-5p, hsa-miR-6778-5p, hsa-miR-6780b-5p, hsa-miR-6783-5p, hsa-miR-6788-5p, hsa-miR-6806-5p, hsa-miR-6814-5p, hsa-miR-6825-5p, hsa-miR-6831-5p, hsa-miR-6838-3p, hsa-miR-6858-3p, hsa-miR-6870-5p, hsa-miR-6872-3p, hsa-miR-6878-5p, hsa-miR-6891-5p,
hsa-miR-7-1-3p, hsa-miR-7-5p, hsa-miR-708-5p, hsa-miR-7106-5p, hsa-miR-7111-5p, hsa-miR-7158-3p, hsa-miR-762, hsa-miR-765, hsa-miR-769-5p, hsa-miR-7850-5p, hsa-miR-8054, hsa-miR-8068, hsa-miR-8082, hsa-miR-8085, hsa-miR-873-5p, hsa-miR-876-3p, hsa-miR-877-3p, hsa-miR-9-5p, hsa-miR-92a-3p, hsa-miR-92b-3p, hsa-miR-93-3p, hsa-miR-93-5p, hsa-miR-99a-5p
